Organism: Homo sapiens
Source: Rat Genome Database disease ontology annotations
Evidence codes: IAGP association of genotype and phenotype

Genes annotated directly (2):
- IRF2BPL (interferon regulatory factor 2 binding protein like): IAGP from ClinVar
- PHIP (PHIP subunit of CUL4-Ring ligase complex): IAGP from ClinVar

Disease: chronic spontaneous urticaria
A chronic urticaria that is characterized by urticaria independent of any exogenous stimulus.
Identifier: DOID:0080749
Synonyms: chronic idiopathic urticaria; chronic spontaneous urticarias
Parent terms: is a chronic urticaria
